microRNA set: P00037 Ionotropic glutamate receptor pathway
Species: Homo sapiens
Database: miEAA, miRWalk Pathways mature

microRNAs (30):
- hsa-miR-193b-3p
- hsa-miR-34a-5p
- hsa-miR-219a-5p
- hsa-miR-100-5p
- hsa-miR-26b-5p
- hsa-miR-181b-5p
- hsa-miR-505-3p
- hsa-miR-125b-5p
- hsa-let-7b-5p
- hsa-let-7a-5p
- hsa-miR-155-5p
- hsa-miR-192-5p
- hsa-miR-215-5p
- hsa-miR-196a-5p
- hsa-miR-7-5p
- hsa-miR-16-5p
- hsa-miR-484
- hsa-miR-331-3p
- hsa-miR-19b-3p
- hsa-miR-103a-3p
- hsa-miR-335-5p
- hsa-miR-373-3p
- hsa-miR-1307-3p
- hsa-miR-30a-5p
- hsa-miR-124-3p
- hsa-miR-186-5p
- hsa-miR-1-3p
- hsa-miR-877-3p
- hsa-let-7e-5p
- hsa-miR-98-5p
